Ankylosis of feet small joints
Homo sapiens, Human Phenotype Ontology gene annotations

Identifier: HP:0008090
Parent terms: is a Abnormal foot morphology; is a Ankylosis

Genes with this phenotype in their diseases (1):
- MMP2 (matrix metallopeptidase 2): multicentric osteolysis, nodulosis, and arthropathy (OMIM:259600)
